Set: GOBP_L_GLUTAMINE_METABOLIC_PROCESS
Species: Homo sapiens
Database: MSigDB 2026.2.Hs, GO biological process
Description: L-glutamine metabolic process
Exact source: GO:0006541

Members (21):
- NR1H4 (nuclear receptor subfamily 1 group H member 4)
- PYCR1 (pyrroline-5-carboxylate reductase 1)
- CPS1 (carbamoyl-phosphate synthase 1)
- GLS (glutaminase)
- GLUD1 (glutamate dehydrogenase 1)
- ALDH18A1 (aldehyde dehydrogenase 18 family member A1)
- GLUL (glutamate-ammonia ligase)
- BLOC1S6 (biogenesis of lysosomal organelles complex 1 subunit 6)
- ARHGAP11B (Rho GTPase activating protein 11B)
- OAT (ornithine aminotransferase)
- PYCR2 (pyrroline-5-carboxylate reductase 2)
- GLYATL1 (glycine-N-acyltransferase like 1)
- ATCAY (ATCAY kinesin light chain interacting caytaxin)
- GLS2 (glutaminase 2)
- UCP2 (uncoupling protein 2)
- SIRT4 (sirtuin 4)
- GLYATL1B (glycine-N-acyltransferase like 1B)
- GOT2 (glutamic-oxaloacetic transaminase 2)
- PYCR3 (pyrroline-5-carboxylate reductase 3)
- PFAS (phosphoribosylformylglycinamidine synthase)
- CAD (carbamoyl-phosphate synthetase 2, aspartate transcarbamylase, and dihydroorotase)
